Organism: Homo sapiens
Source: DisGeNET, all sources
Class: Disease or Syndrome

Score below 0.1, mostly text-mined (83):
IL10 NLRP3 IL22 IFNG TLR4 AHR STS IL1B TLR2 TNF PYCARD FOXP3 IL33 ADM GRK2 NR0B1 ANGPT1 ANPEP AREG ARNT BMP7 CASP3 TNFSF8 CHI3L1 CHUK
COMP CX3CR1 SLC26A3 ESR2 GART GPR4 GPX2 IL1A IL2RA IL6 IL11 ISG20 LTF MMP19 MPO MPZ NFKB1 NOTCH1 NTS NTSR1 PIK3CA PIK3CB PIK3CD PIK3CG PIK3R1
PMP22 PPARG MAPK8 MAPK9 RELN RELA SPP1 STAT3 SYT1 TFPI TGFB1 TM7SF2 TRPV1 ZFP36 ADIPOQ NTN1 RNF40 TNFSF15 GDF11 RIPK3 MPRIP PHLPP1 SIRT1 TFIP11 IL17C
TNFRSF12A TREM1 GORASP1 WNK1 IL22RA2 IL17RE OCLN MICA

Disease: Acute colitis
UMLS: C2118460
